Organism: Homo sapiens
Source: miEAA, miRWalk Pathways mature

microRNAs (62):
hsa-let-7a-5p, hsa-let-7b-5p, hsa-let-7e-5p, hsa-let-7f-5p, hsa-miR-1-3p, hsa-miR-101-3p, hsa-miR-1226-3p, hsa-miR-124-3p, hsa-miR-125a-3p, hsa-miR-125b-5p, hsa-miR-128-3p, hsa-miR-149-5p, hsa-miR-155-5p, hsa-miR-16-5p, hsa-miR-17-3p, hsa-miR-17-5p, hsa-miR-183-5p, hsa-miR-185-5p, hsa-miR-186-5p, hsa-miR-1909-5p, hsa-miR-192-5p, hsa-miR-193b-3p, hsa-miR-196a-5p, hsa-miR-20a-5p, hsa-miR-215-5p,
hsa-miR-23a-3p, hsa-miR-24-3p, hsa-miR-25-3p, hsa-miR-26b-5p, hsa-miR-27a-3p, hsa-miR-296-3p, hsa-miR-29a-3p, hsa-miR-301a-3p, hsa-miR-30b-5p, hsa-miR-30c-5p, hsa-miR-32-5p, hsa-miR-3200-3p, hsa-miR-320a-3p, hsa-miR-320b, hsa-miR-324-5p, hsa-miR-331-3p, hsa-miR-335-5p, hsa-miR-342-3p, hsa-miR-34a-5p, hsa-miR-423-5p, hsa-miR-425-5p, hsa-miR-455-3p, hsa-miR-484, hsa-miR-505-5p, hsa-miR-590-3p,
hsa-miR-615-3p, hsa-miR-7-5p, hsa-miR-769-5p, hsa-miR-877-3p, hsa-miR-877-5p, hsa-miR-92a-3p, hsa-miR-92b-3p, hsa-miR-93-3p, hsa-miR-937-3p, hsa-miR-96-5p, hsa-miR-98-5p, hsa-miR-99a-5p

microRNA set: hsa00250 Alanine aspartate and glutamate metabolism
